# KAT5 (lysine acetyltransferase 5)

Organism: Homo sapiens
Source: TFLink, small-scale evidence

Targets (7):
- HDC (histidine decarboxylase): inferred by curator [TRRUST]; PMID 17827213, 29087512
- HECA (HECA ribonucleoprotein granule regulator): inferred by curator [TRRUST]; PMID 17827213, 29087512
- ERCC1 (ERCC excision repair 1, endonuclease non-catalytic subunit): chromatin immunoprecipitation assay, inferred by curator [GTRD, TRRUST]; PMID 22159227, 29087512, 27924024
- STAT3 (signal transducer and activator of transcription 3): inferred by curator [TRRUST]; PMID 12551922, 29087512
- GMPS (guanosine monophosphate synthase): inferred by curator [TRRUST]; PMID 29087512, 21453247
- HOXA9 (homeobox A9): inferred by curator [IntAct_via_DoRothEA]; PMID 22094252, 24234451
- IL2 (interleukin 2): inferred by curator [TRRUST]; PMID 29087512, 11145913
